Organism: Caenorhabditis elegans
Source: Alliance of Genome Resources curated wild-type expression

Genes expressed here (2):
- hlh-1 (Myoblast determination protein 1 homolog): (Nematoda Life Stage, immunohistochemistry) PMID:2175254; (Nematoda Life Stage, RNA in situ) PMID:7607073
- pha-1 (F-box domain-containing protein;FTH domain-containing protein): (Nematoda Life Stage, in situ reporter) PMID:7607088

Structure: Cppaaap
Embryonic cell of pedigree Cppaaap.
Identifier: WBbt:0006301
Parent terms: is a body wall muscle cell from C lineage; is a embryonic cell; is a VLR
